Myoepithelial cell:Undefined
Homo sapiens, Enrichr library CellMarker Augmented 2021

Set type: marker genes of a cell type
Resource: http://biocc.hrbmu.edu.cn/CellMarker/

Genes (100):
ADGRF4, ANXA1, ANXA8, ANXA8L1, APOL1, B4GALT1, BCL3, BHLHE40, BIRC3, CALML3, CALML5, CAPNS2, CASP4, CAST, CD44, CLCA2, CRCT1, CSTA, DSG3, DUOX1, DUOXA1, EHF, FGFBP1, FOSL2, FOXN1,
GBP2, GBP3, GJB2, GJB3, GJB4, GJB5, GPR87, GSDMC, IFIH1, IL18, ITGB6, IVL, JUNB, KLF5, KRT14, KRT15, KRT16, KRT16P3, KRT16P6, KRT17, KRT4, KRT5, KRT6A, KRT6B, KRT6C,
KRT78, LAMB3, LGALS3, LGALS7, LGALS7B, LIPK, LY6D, MR1, MVP, NECTIN4, NFE2L2, NFKBIA, NFKBIZ, OAS1, OAS3, PGLYRP3, PGLYRP4, PKP1, RNASE7, RPTN, RUNX1, S100A2, S100A7, SCEL, SERPINB13,
SERPINB3, SERPINB4, SERPINB5, SFN, SLPI, SP100, SPRR1A, SPRR1B, SPRR2A, SPRR2D, SPRR2E, SPRR3, SYT8, TACSTD2, TNFAIP3, TNFSF10, TNS4, TP63, TPRG1, TRIM29, WFDC5, ZBED2, ZC3H12A, ZFP36, ZNF750
